3',5'-cyclic-AMP phosphodiesterase activity
Homo sapiens, Harmonizome dataset GO Molecular Function Annotations 2023

Catalysis of the reaction: adenosine 3',5'-cyclic phosphate + H2O = adenosine 5'-phosphate. (Gene Ontology, GO_0004115)

Link: http://amigo.geneontology.org/amigo/term/GO:0004115
Set type: molecular function
Association: gene-molecular function associations from curated gene annotations
Measurement: association by literature curation

Genes (14):
PDE1A, PDE1B, PDE1C, PDE2A, PDE3A, PDE3B, PDE4A, PDE4B, PDE4C, PDE4D, PDE7A, PDE7B, PDE8A, PDE8B
